# Age-related nuclear cataracts

Organism: Homo sapiens
Source: Harmonizome dataset GWAS Catalog SNP-Phenotype Associations
Set type: phenotype
Association: gene-phenotype associations by manual GWAS curation
Measurement: genetic association by data aggregation from genome-wide association and other genetic association studies

Genes (10):
- CRYAA (crystallin alpha A)
- KCNAB1 (potassium voltage-gated channel subfamily A regulatory beta subunit 1)
- FOCAD (focadhesin)
- MMAB (metabolism of cobalamin associated B)
- CPLX2 (complexin 2)
- COL4A1 (collagen type IV alpha 1 chain)
- PTPRT (protein tyrosine phosphatase receptor type T)
- HIP1 (huntingtin interacting protein 1)
- SLC4A4 (solute carrier family 4 member 4)
- PDE10A (phosphodiesterase 10A)

Link: https://www.ebi.ac.uk/gwas/search?query=Age-related nuclear cataracts
